# sphingomyelin biosynthetic process (GO:0006686)

Organism: Caenorhabditis elegans
Source: WormEnrichr library GO Biological Process AutoRIF Predicted zscore
Set type: genes predicted for the term from their co-expression with genes already linked to it

Genes (200):
kcc-1 spl-3 K02D10.1 Y51A2D.13 cest-31 F38B6.4 H10D12.2 R10E8.6 sptl-1 pept-2 fbxa-156 R09H10.5 lys-8 F42G2.2 vha-6 K12H4.7 mboa-2 R07E3.1 Y39A1A.22 F46G10.2 klp-4 prk-1 Y37D8A.2 tre-2 pmt-1
cpr-6 Y71G10AR.4 ges-1 gtl-1 inx-16 pgp-3 fat-2 F42G2.5 C26B9.5 C08F11.13 klf-1 F28C1.3 azin-1 emb-8 hrg-11.3 fat-6 tbc-14 K02F3.2 pfas-1 pho-11 erm-1 frm-10 nhx-8 lfe-2 saeg-1
atic-1 F21A3.11 T19D12.2 plc-2 rabx-5 F32B5.6 acl-7 F56F10.1 sma-10 eat-17 fbxl-3 nhr-144 lgmn-1 F25B5.3 catp-7 M01F1.4 B0303.11 pept-3 itr-1 smf-3 gei-1 ZK1290.13 ipla-7 zmp-4 bgal-2
fard-1 gcp-2.1 egl-4 ogdh-1 asp-6 asp-3 sulp-7 math-3 ace-2 trak-1 pgm-1 tax-6 gcy-28 M04C3.1 cest-13 ipgm-1 clec-54 PDB1.1 bcat-1 adah-1 ttr-46 Y32F6A.4 skn-1 hum-8 kcc-2
pld-1 nhr-5 ets-4 T02C5.1 hir-1 C44H9.5 T10B5.7 unk-1 Y49E10.16 sek-4 pcp-1 hum-1 ptr-21 F35C8.5 ncr-1 gon-2 scav-1 zipt-2.1 C52E2.5 pde-6 pgp-11 Y47G6A.5 hpo-15 pes-7 pbo-4
F55H12.3 T21H3.1 math-26 cest-1.2 C50D2.7 rege-1 dec-7 cest-26 kdin-1 ivns-1 trpp-8 nep-17 C34B4.2 fshr-1 smp-2 tre-4 tyr-6 kola-2 pod-2 ppk-3 mfsd-8.1 hmit-1.3 Y41D4A.4 ztf-17 camt-1
obr-1 gpdh-3 kola-5 npr-28 D2030.2 aagr-1 mop-25.1 dapk-1 Y43C5A.2 T19D12.6 acy-4 gba-1 C50B6.7 hpo-34 bar-1 C03A3.2 ndg-4 spl-1 F09G2.1 rskn-2 pitr-1 eat-6 cyp-33C7 nhr-110 cnnm-2
ptr-24 cyp-34A9 bre-3 gdh-1 R09B5.11 dct-6 F16F9.4 T21C9.6 T28F3.8 asp-5 lact-3 egl-8 itx-1 aagr-2 nkb-1 Y73B6BL.31 gldi-2 exc-15 acs-19 asp-2 tre-3 irg-7 mca-3 ampd-1 hxk-2
